Cell type: Exhausted T(Tex) cell, Undefined
Species: Homo sapiens
Database: CellMarker 2.0
Cell Ontology: CL:0000084
Papers: Memory T-Cell Heterogeneity and Terminology. Cold Spring Harbor perspectives in biology 2021 (PMID 33782027) | A single-cell tumor immune atlas for precision oncology. Genome research 2021 (PMID 34548323)
Tissue: Undefined
Condition: normal

Marker genes (16):
- BTLA (B and T lymphocyte associated): reported as CD272; company (PMID )
- CD160 (CD160 molecule): company (PMID )
- CD244 (CD244 molecule): company (PMID )
- CD3: company (PMID )
- CD4 (CD4 molecule): company (PMID )
- CD8A (CD8 subunit alpha): reported as CD8; company (PMID )
- CD96 (CD96 molecule): company (PMID )
- CTLA4 (cytotoxic T-lymphocyte associated protein 4): reported as CD152; company (PMID ); review (PMID 33782027)
- EOMES (eomesodermin): company (PMID )
- HAVCR2 (hepatitis A virus cellular receptor 2): reported as CD366, TIM3; company (PMID ); experiment (PMID 34548323); review (PMID 33782027)
- ICOS (inducible T cell costimulator): reported as CD278; company (PMID )
- IFIT3 (interferon induced protein with tetratricopeptide repeats 3): experiment (PMID 34548323)
- LAG3 (lymphocyte activating 3): reported as CD223; company (PMID ); experiment (PMID 34548323); review (PMID 33782027)
- PDCD1 (programmed cell death 1): reported as CD279, PD-1; company (PMID ); experiment (PMID 34548323); review (PMID 33782027)
- TIGIT (T cell immunoreceptor with Ig and ITIM domains): company (PMID ); review (PMID 33782027)
- VSIR (V-set immunoregulatory receptor): reported as VISTA; company (PMID )
